dehydroascorbic acid transport
Mus musculus, miEAA, miRPathDB GO Biological process mature

microRNAs (2):
mmu-miR-200a-3p mmu-miR-141-3p
